Urgency frequency syndrome
Homo sapiens, Enrichr library DisGeNET

Set type: genes associated with a disease
Resource: https://www.disgenet.org

Genes (20):
- ATXN10 (ataxin 10)
- NR4A2 (nuclear receptor subfamily 4 group A member 2)
- NIPA1 (NIPA magnesium transporter 1)
- SNCA (synuclein alpha)
- SPG11 (SPG11 vesicle trafficking associated, spatacsin)
- KIF5A (kinesin family member 5A)
- LMNB1 (lamin B1)
- HSPD1 (heat shock protein family D (Hsp60) member 1)
- ZFYVE26 (zinc finger FYVE-type containing 26)
- TRPV4 (transient receptor potential cation channel subfamily V member 4)
- ATL1 (atlastin GTPase 1)
- SNCAIP (synuclein alpha interacting protein)
- LRIG2 (leucine rich repeats and immunoglobulin like domains 2)
- SPG7 (SPG7 matrix AAA peptidase subunit, paraplegin)
- SPAST (spastin)
- WASHC5 (WASH complex subunit 5)
- SACS (sacsin molecular chaperone)
- PINK1 (PTEN induced kinase 1)
- RTN2 (reticulon 2)
- FA2H (fatty acid 2-hydroxylase)
